# adiponectin

Organism: Homo sapiens
Source: Harmonizome dataset GAD Gene-Disease Associations
Set type: disease
Association: gene-disease associations curated from genetic association studies
Measurement: genetic association by data aggregation from genome-wide association and other genetic association studies

Genes (26):
- WDR3 (WD repeat domain 3)
- PEPD (peptidase D)
- TOX (thymocyte selection associated high mobility group box)
- ATP6V0A2 (ATPase H+ transporting V0 subunit a2)
- DUT (deoxyuridine triphosphatase)
- KNG1 (kininogen 1)
- PBRM1 (polybromo 1)
- PRDM6 (PR/SET domain 6)
- ADIPOQ (adiponectin, C1Q and collagen domain containing)
- RBMS2 (RNA binding motif single stranded interacting protein 2)
- ARL15 (ARF like GTPase 15)
- PPARG (peroxisome proliferator activated receptor gamma)
- ASTN2 (astrotactin 2)
- NMU (neuromedin U)
- OFCC1 (orofacial cleft 1 candidate 1 (pseudogene))
- CDH13 (cadherin 13)
- CNTNAP2 (contactin associated protein 2)
- IRS1 (insulin receptor substrate 1)
- NRG3 (neuregulin 3)
- AUTS2 (activator of transcription and developmental regulator AUTS2)
- GNL3 (G protein nucleolar 3)
- SPAG17 (sperm associated antigen 17)
- PDE3B (phosphodiesterase 3B)
- TNR (tenascin R)
- CMIP (c-Maf inducing protein)
- DLG4 (discs large MAGUK scaffold protein 4)
